Organism: Saccharomyces cerevisiae S288C
Source: Gene Ontology annotations
Aspect: molecular function
Evidence codes: IDA direct assay

Genes annotated directly (2):
- NRD1 (Nrd1 complex RNA-binding subunit): enables, IDA PMID:21084293
- NAB3 (Nab3p): enables, IDA PMID:21084293

GO term: transcription regulatory region RNA binding
Binding to a RNA region within the transcript that regulates the transcription of a gene, cistron, or operon.
Identifier: GO:0001068
Parent terms: is a regulatory region RNA binding
